Organism: Homo sapiens
Source: ChEA3 tissue library, breast
Content: genes co-expressed with the factor in samples of this tissue

Co-expressed genes (300):
PTPRC, IKZF1, CD48, APOBEC3G, ZEB2, STK17B, RASSF2, RGS1, CYLD, CD53, KLF6, CYTIP, CXCR4, NCKAP1L, TAGAP, RGCC, SELPLG, FYN, CELF2, TCF4, DENND4A, IL7R, TRIM22, GNG2, SLA,
ZC3H12D, IFNAR2, LCP2, BTN3A3, ITGA4, STAT4, TNFRSF1B, DOCK2, PPP1R15A, HLA-DOA, CD69, PAG1, CD84, SLC2A3, DOCK10, PYHIN1, ADA2, PNRC1, TIGIT, HLA-DRA, IRF8, SUSD6, GBP2, SNRK, CERKL,
ZEB1, BTG1, TNFAIP8, IL10RA, GIMAP5, RGPD1, N4BP2L1, HLA-DPA1, RESF1, EPSTI1, MDFIC, SAMSN1, IRF2, HAVCR2, TRIM69, LILRB1, LBH, TRAC, C1S, IFI16, ITPRIPL1, HIVEP2, PELI1, PHF11, SP100,
C16orf54, AKAP13, THEMIS2, SH3KBP1, CYTH1, SSH2, SRGN, APOL3, HLA-DQB1, TRIM38, KLHL6, LAT2, GABARAPL1, IL2RB, RNF19B, TNFAIP3, GBP4, NFKB1, CLEC2D, LAPTM5, ITGA1, GEM, P2RY8, NR4A3, CBLB,
MX2, BIRC3, RAB2B, WIPF1, LPAR6, PTPN7, SASH3, GZMK, EVI2B, IGSF6, PRDM2, GZMA, FMNL3, CD96, ETS1, HLA-DRB1, FLI1, SNX20, SLFN11, SAMD9L, HCLS1, ELMO1, HLA-DRB3, FNBP1, TFEC,
CREBRF, IQGAP2, DOCK8, GPR183, CXCR6, CARD8, KLF9, RGL1, RASGRF2, PSMB9, TNFRSF13C, PRRX1, CCR5, LCP1, PIK3AP1, IPCEF1, SLC7A7, N4BP1, CTSO, CYBB, PLXNC1, ARID5B, PDE4B, CCL4, JMJD1C,
KLRB1, USP4, PGBD4, GIMAP8, CD93, GBP5, GPR171, HERPUD2, FILIP1, FLT1, ERAP2, HLA-E, APOL1, MS4A6A, PRF1, RNASE6, P2RY10, COLEC12, ZFP36L2, CASP10, C2, CD300A, PLCL2, VAMP2, NME8,
WTAP, FOXO1, PPP3CC, CCR4, CXCL2, CD86, APBB1IP, ADAM28, TRAF1, PCDHB1, TSHZ3, MEI1, SRSF4, SGK1, PCDHGB6, IL16, VSTM4, LHFPL2, RP11-15B24.5, RASA2, SAT1, CREB5, TASL, HLA-F, POPDC2,
GIMAP7, VCAM1, CLECL1, PLK3, TNF, PTGIR, PARP8, ANGPT2, SP110, ADAMDEC1, GADD45B, MEF2C, SP140, ARHGEF3, SELL, STING1, SLCO2B1, ZFP36, CCR7, MYO1G, RP11-507M3.1, ITGB2, IFNG, TRAF3IP3, QTMAN,
AIM2, ICAM1, HLA-DMA, MRC1, HS3ST3B1, PLEKHO2, SLC15A3, CTSS, KCTD12, RORA, ANKRD44, MAP3K8, RP11-1299A16.1, CD6, NFKBIZ, F2RL2, ARRDC3, DENND3, TRAJ60, TUT4, APOL2, MMP2, DENND5A, LILRA2, CCNDBP1,
IL5RA, RIPOR2, GPR65, CD74, LY75, STAT5B, PIM2, BPY2, BPY2B, BPY2C, VAV1, SLAMF7, SYNE1, IRAK3, RBMS1, GIMAP4, TMEM119, TAMALIN, ITPRIP, PDGFRA, CD38, PTPRE, PARVG, PIK3CG, IDO1,
CLK1, APOBEC3D, ADPRH, TRAJ1, ADGRE5, SLFN5, CCR1, JAML, CTSK, RCSD1, IKZF3, MYO1F, CSF1R, CD2, CCR2, CD83, GCSAM, AOAH, JAZF1, IGKV4-1, SERPINB9, SFMBT2, RP4-612B18.1, RP11-597G23.1, CCR6

Transcription factor: PRDM1 (PR/SET domain 1)
